Organism: Mus musculus
Source: Alliance of Genome Resources disease annotations
Evidence codes: IEA electronic annotation; TAS traceable author statement

Associated genes (1):
- Hjv (hemojuvelin BMP co-receptor): implicated, TAS (Hjv<tm1Arbr>) PMID:16075058; TAS (Hjv<tm1Nca>) PMID:16075059 | implicated via orthology, IEA based on HJV (Hsa)

Disease: hemochromatosis type 2A
A hemochromatosis type 2 that has material basis in homozygous or compound heterozygous mutation in the HJV gene on chromosome 1q21.
Identifier: DOID:0111027
Synonyms: HFE2A; HJV-related condition
Parent terms: is a hemochromatosis type 2
